GO term: cellular response to temperature stimulus
Species: Candida parapsilosis CDC317
Database: Gene Ontology annotations
Description: Any process that results in a change in state or activity of a cell (in terms of movement, secretion, enzyme production, gene expression, etc.) as a result of a temperature stimulus.
Identifier: GO:0071502
Synonyms: cellular response to thermal stimulus
Parent terms: is a response to temperature stimulus
Aspect: biological process
Evidence codes: IEA electronic annotation

Genes annotated directly (1):
- NRP1 (Nrp1p): acts upstream of or within, IEA
